Organism: Drosophila melanogaster
Source: Gene Ontology annotations
Aspect: biological process
Evidence codes: IEA electronic annotation; IEP expression pattern; IGI genetic interaction; IMP mutant phenotype

Genes annotated directly (3):
- pnr (pannier): involved in, IMP PMID:12756184
- fand (fandango): involved in, IMP PMID:10075841
- svp (seven up): involved in, IEP PMID:11404079; IGI with tin PMID:11404079; IEA

GO term: cardioblast cell fate determination
The cell fate determination process in which a cell becomes capable of differentiating autonomously into a cardioblast cell regardless of its environment; upon determination, the cell fate cannot be reversed. A cardioblast is a cardiac precursor cell. It is a cell that has been committed to a cardiac fate, but will undergo more cell division rather than terminally differentiating.
Identifier: GO:0007510
Parent terms: is a cardiac cell fate determination; part of cardioblast cell fate commitment
